Relations of Homo sapiens SLC25A28 in MSigDB transcription factor motif sets, through Pathway Commons

SLC25A28 has its expression controlled by E2F1; EBF2; ETS2; FOXF2; FOXO1; FOXO4; GATA4; GTF3A; HMX1; HNF1A; IRF7; LEF1; PAX4; PAX8; PITX2; SP1; STAT1; STAT2; STAT5A; STAT6; TCF4; TFAP2A; TFAP2C; TFCP2; VDR.
SLC25A28 has its expression controlled by ZEB1.